Factor: STAT5B (signal transducer and activator of transcription 5B) (part 4 of 8)
Species: Homo sapiens
Database: GTRD 20.06
Method: at least one ChIP-seq meta-cluster of the factor in the promoter, -1000 to +100 bp from the transcription start site

Bound genes, continued:
ENSG00000259404, ENSG00000259416, ENSG00000259424, ENSG00000259441, ENSG00000259461, ENSG00000259467, ENSG00000259475, ENSG00000259489, ENSG00000259498, ENSG00000259513, ENSG00000259522, ENSG00000259529, ENSG00000259531, ENSG00000259564, ENSG00000259577, ENSG00000259580, ENSG00000259595, ENSG00000259603, ENSG00000259608, ENSG00000259609, ENSG00000259630, ENSG00000259641, ENSG00000259642, ENSG00000259685, ENSG00000259687,
ENSG00000259717, ENSG00000259734, ENSG00000259747, ENSG00000259752, ENSG00000259753, ENSG00000259784, ENSG00000259786, ENSG00000259788, ENSG00000259826, ENSG00000259827, ENSG00000259843, ENSG00000259863, ENSG00000259867, ENSG00000259924, ENSG00000259943, ENSG00000259953, ENSG00000259987, ENSG00000260000, ENSG00000260007, ENSG00000260018, ENSG00000260031, ENSG00000260068, ENSG00000260093, ENSG00000260101, ENSG00000260148,
ENSG00000260156, ENSG00000260170, ENSG00000260173, ENSG00000260213, ENSG00000260219, ENSG00000260233, ENSG00000260249, ENSG00000260274, ENSG00000260281, ENSG00000260282, ENSG00000260285, ENSG00000260338, ENSG00000260342, ENSG00000260352, ENSG00000260404, ENSG00000260411, ENSG00000260420, ENSG00000260430, ENSG00000260443, ENSG00000260475, ENSG00000260479, ENSG00000260493, ENSG00000260497, ENSG00000260498, ENSG00000260519,
ENSG00000260526, ENSG00000260537, ENSG00000260549, ENSG00000260565, ENSG00000260572, ENSG00000260608, ENSG00000260624, ENSG00000260641, ENSG00000260650, ENSG00000260657, ENSG00000260669, ENSG00000260714, ENSG00000260729, ENSG00000260735, ENSG00000260742, ENSG00000260778, ENSG00000260803, ENSG00000260806, ENSG00000260828, ENSG00000260861, ENSG00000260874, ENSG00000260910, ENSG00000260927, ENSG00000260992, ENSG00000261002,
ENSG00000261017, ENSG00000261029, ENSG00000261057, ENSG00000261067, ENSG00000261071, ENSG00000261202, ENSG00000261208, ENSG00000261215, ENSG00000261220, ENSG00000261226, ENSG00000261239, ENSG00000261242, ENSG00000261278, ENSG00000261369, ENSG00000261416, ENSG00000261420, ENSG00000261423, ENSG00000261431, ENSG00000261437, ENSG00000261442, ENSG00000261459, ENSG00000261471, ENSG00000261485, ENSG00000261487, ENSG00000261514,
ENSG00000261553, ENSG00000261575, ENSG00000261595, ENSG00000261614, ENSG00000261628, ENSG00000261717, ENSG00000261730, ENSG00000261759, ENSG00000261776, ENSG00000261804, ENSG00000261832, ENSG00000261884, ENSG00000261886, ENSG00000262099, ENSG00000262302, ENSG00000262304, ENSG00000262322, ENSG00000262420, ENSG00000262445, ENSG00000262481, ENSG00000262583, ENSG00000262587, ENSG00000262633, ENSG00000262660, ENSG00000262678,
ENSG00000262728, ENSG00000262810, ENSG00000262879, ENSG00000262959, ENSG00000262962, ENSG00000263013, ENSG00000263020, ENSG00000263045, ENSG00000263063, ENSG00000263096, ENSG00000263146, ENSG00000263212, ENSG00000263237, ENSG00000263252, ENSG00000263293, ENSG00000263307, ENSG00000263312, ENSG00000263343, ENSG00000263370, ENSG00000263620, ENSG00000263627, ENSG00000263682, ENSG00000263709, ENSG00000263748, ENSG00000263809,
ENSG00000263884, ENSG00000263917, ENSG00000263963, ENSG00000264057, ENSG00000264066, ENSG00000264070, ENSG00000264116, ENSG00000264148, ENSG00000264187, ENSG00000264217, ENSG00000264300, ENSG00000264538, ENSG00000264545, ENSG00000264575, ENSG00000264630, ENSG00000264644, ENSG00000264668, ENSG00000264772, ENSG00000264834, ENSG00000264920, ENSG00000265008, ENSG00000265028, ENSG00000265118, ENSG00000265179, ENSG00000265257,
ENSG00000265342, ENSG00000265451, ENSG00000265453, ENSG00000265690, ENSG00000266036, ENSG00000266050, ENSG00000266086, ENSG00000266117, ENSG00000266149, ENSG00000266153, ENSG00000266202, ENSG00000266251, ENSG00000266270, ENSG00000266473, ENSG00000266673, ENSG00000266824, ENSG00000266844, ENSG00000266865, ENSG00000266891, ENSG00000266904, ENSG00000266906, ENSG00000266913, ENSG00000266920, ENSG00000266929, ENSG00000266933,
ENSG00000266946, ENSG00000266950, ENSG00000266955, ENSG00000266969, ENSG00000266981, ENSG00000267001, ENSG00000267002, ENSG00000267022, ENSG00000267059, ENSG00000267082, ENSG00000267101, ENSG00000267110, ENSG00000267120, ENSG00000267121, ENSG00000267125, ENSG00000267140, ENSG00000267142, ENSG00000267144, ENSG00000267147, ENSG00000267150, ENSG00000267166, ENSG00000267173, ENSG00000267174, ENSG00000267179, ENSG00000267180,
ENSG00000267188, ENSG00000267191, ENSG00000267209, ENSG00000267228, ENSG00000267239, ENSG00000267245, ENSG00000267261, ENSG00000267265, ENSG00000267268, ENSG00000267278, ENSG00000267280, ENSG00000267282, ENSG00000267287, ENSG00000267299, ENSG00000267312, ENSG00000267314, ENSG00000267318, ENSG00000267321, ENSG00000267322, ENSG00000267334, ENSG00000267336, ENSG00000267340, ENSG00000267360, ENSG00000267375, ENSG00000267383,
ENSG00000267385, ENSG00000267395, ENSG00000267396, ENSG00000267409, ENSG00000267416, ENSG00000267422, ENSG00000267426, ENSG00000267432, ENSG00000267452, ENSG00000267472, ENSG00000267475, ENSG00000267477, ENSG00000267487, ENSG00000267507, ENSG00000267519, ENSG00000267532, ENSG00000267533, ENSG00000267552, ENSG00000267561, ENSG00000267570, ENSG00000267581, ENSG00000267582, ENSG00000267598, ENSG00000267629, ENSG00000267640,
ENSG00000267654, ENSG00000267658, ENSG00000267676, ENSG00000267699, ENSG00000267712, ENSG00000267737, ENSG00000267740, ENSG00000267741, ENSG00000267750, ENSG00000267751, ENSG00000267764, ENSG00000267786, ENSG00000267827, ENSG00000267852, ENSG00000267858, ENSG00000267905, ENSG00000267920, ENSG00000267952, ENSG00000267986, ENSG00000268061, ENSG00000268080, ENSG00000268083, ENSG00000268107, ENSG00000268117, ENSG00000268133,
ENSG00000268163, ENSG00000268173, ENSG00000268186, ENSG00000268230, ENSG00000268266, ENSG00000268267, ENSG00000268364, ENSG00000268400, ENSG00000268401, ENSG00000268434, ENSG00000268643, ENSG00000268744, ENSG00000268750, ENSG00000268751, ENSG00000268784, ENSG00000268790, ENSG00000268797, ENSG00000268804, ENSG00000268847, ENSG00000268858, ENSG00000268869, ENSG00000268870, ENSG00000268889, ENSG00000268957, ENSG00000269026,
ENSG00000269038, ENSG00000269054, ENSG00000269107, ENSG00000269110, ENSG00000269139, ENSG00000269145, ENSG00000269151, ENSG00000269153, ENSG00000269181, ENSG00000269188, ENSG00000269243, ENSG00000269303, ENSG00000269307, ENSG00000269388, ENSG00000269403, ENSG00000269473, ENSG00000269476, ENSG00000269483, ENSG00000269514, ENSG00000269533, ENSG00000269540, ENSG00000269546, ENSG00000269590, ENSG00000269646, ENSG00000269711,
ENSG00000269741, ENSG00000269749, ENSG00000269755, ENSG00000269779, ENSG00000269800, ENSG00000269859, ENSG00000269921, ENSG00000269945, ENSG00000269961, ENSG00000269998, ENSG00000270024, ENSG00000270069, ENSG00000270084, ENSG00000270099, ENSG00000270110, ENSG00000270136, ENSG00000270149, ENSG00000270177, ENSG00000270259, ENSG00000270269, ENSG00000270282, ENSG00000270299, ENSG00000270301, ENSG00000270332, ENSG00000270342,
ENSG00000270344, ENSG00000270402, ENSG00000270412, ENSG00000270427, ENSG00000270440, ENSG00000270458, ENSG00000270492, ENSG00000270560, ENSG00000270562, ENSG00000270587, ENSG00000270604, ENSG00000270607, ENSG00000270620, ENSG00000270666, ENSG00000270673, ENSG00000270679, ENSG00000270681, ENSG00000270689, ENSG00000270691, ENSG00000270702, ENSG00000270705, ENSG00000270754, ENSG00000270761, ENSG00000270775, ENSG00000270788,
ENSG00000270813, ENSG00000270839, ENSG00000270842, ENSG00000270846, ENSG00000270856, ENSG00000270876, ENSG00000270889, ENSG00000270890, ENSG00000270891, ENSG00000270927, ENSG00000270954, ENSG00000270969, ENSG00000270977, ENSG00000270982, ENSG00000270986, ENSG00000271002, ENSG00000271013, ENSG00000271022, ENSG00000271040, ENSG00000271071, ENSG00000271086, ENSG00000271094, ENSG00000271099, ENSG00000271109, ENSG00000271119,
ENSG00000271192, ENSG00000271200, ENSG00000271220, ENSG00000271272, ENSG00000271290, ENSG00000271302, ENSG00000271307, ENSG00000271322, ENSG00000271333, ENSG00000271335, ENSG00000271338, ENSG00000271361, ENSG00000271380, ENSG00000271412, ENSG00000271426, ENSG00000271443, ENSG00000271482, ENSG00000271500, ENSG00000271508, ENSG00000271536, ENSG00000271538, ENSG00000271543, ENSG00000271565, ENSG00000271576, ENSG00000271581,
ENSG00000271586, ENSG00000271587, ENSG00000271616, ENSG00000271660, ENSG00000271666, ENSG00000271667, ENSG00000271680, ENSG00000271714, ENSG00000271727, ENSG00000271741, ENSG00000271749, ENSG00000271779, ENSG00000271784, ENSG00000271793, ENSG00000271853, ENSG00000271855, ENSG00000271857, ENSG00000271888, ENSG00000271889, ENSG00000271918, ENSG00000271938, ENSG00000271949, ENSG00000271991, ENSG00000272002, ENSG00000272006,
ENSG00000272021, ENSG00000272053, ENSG00000272057, ENSG00000272078, ENSG00000272081, ENSG00000272086, ENSG00000272104, ENSG00000272139, ENSG00000272145, ENSG00000272146, ENSG00000272162, ENSG00000272170, ENSG00000272172, ENSG00000272192, ENSG00000272195, ENSG00000272205, ENSG00000272259, ENSG00000272269, ENSG00000272273, ENSG00000272277, ENSG00000272282, ENSG00000272384, ENSG00000272407, ENSG00000272410, ENSG00000272438,
ENSG00000272443, ENSG00000272459, ENSG00000272476, ENSG00000272502, ENSG00000272523, ENSG00000272524, ENSG00000272525, ENSG00000272556, ENSG00000272562, ENSG00000272579, ENSG00000272617, ENSG00000272639, ENSG00000272645, ENSG00000272647, ENSG00000272657, ENSG00000272662, ENSG00000272663, ENSG00000272677, ENSG00000272679, ENSG00000272693, ENSG00000272694, ENSG00000272721, ENSG00000272734, ENSG00000272741, ENSG00000272752,
ENSG00000272762, ENSG00000272772, ENSG00000272800, ENSG00000272822, ENSG00000272853, ENSG00000272869, ENSG00000272884, ENSG00000272888, ENSG00000272894, ENSG00000272896, ENSG00000272916, ENSG00000272921, ENSG00000272931, ENSG00000272933, ENSG00000272967, ENSG00000272969, ENSG00000272980, ENSG00000272994, ENSG00000273004, ENSG00000273015, ENSG00000273025, ENSG00000273047, ENSG00000273049, ENSG00000273062, ENSG00000273088,
ENSG00000273106, ENSG00000273129, ENSG00000273137, ENSG00000273154, ENSG00000273155, ENSG00000273179, ENSG00000273184, ENSG00000273189, ENSG00000273217, ENSG00000273249, ENSG00000273269, ENSG00000273270, ENSG00000273272, ENSG00000273297, ENSG00000273299, ENSG00000273340, ENSG00000273341, ENSG00000273345, ENSG00000273389, ENSG00000273432, ENSG00000273433, ENSG00000273472, ENSG00000273537, ENSG00000273571, ENSG00000273596,
ENSG00000273628, ENSG00000273654, ENSG00000273658, ENSG00000273674, ENSG00000273720, ENSG00000273734, ENSG00000273736, ENSG00000273812, ENSG00000273860, ENSG00000273961, ENSG00000274055, ENSG00000274075, ENSG00000274086, ENSG00000274170, ENSG00000274173, ENSG00000274197, ENSG00000274259, ENSG00000274272, ENSG00000274310, ENSG00000274316, ENSG00000274322, ENSG00000274430, ENSG00000274446, ENSG00000274605, ENSG00000274666,
ENSG00000274760, ENSG00000274798, ENSG00000274817, ENSG00000274874, ENSG00000274915, ENSG00000274919, ENSG00000274922, ENSG00000274949, ENSG00000274977, ENSG00000275046, ENSG00000275069, ENSG00000275103, ENSG00000275198, ENSG00000275294, ENSG00000275312, ENSG00000275386, ENSG00000275406, ENSG00000275437, ENSG00000275468, ENSG00000275527, ENSG00000275559, ENSG00000275592, ENSG00000275609, ENSG00000275613, ENSG00000275630,
ENSG00000275645, ENSG00000275646, ENSG00000275674, ENSG00000275675, ENSG00000275693, ENSG00000275772, ENSG00000275801, ENSG00000275839, ENSG00000275871, ENSG00000275942, ENSG00000275945, ENSG00000276019, ENSG00000276057, ENSG00000276087, ENSG00000276089, ENSG00000276107, ENSG00000276116, ENSG00000276302, ENSG00000276362, ENSG00000276494, ENSG00000276496, ENSG00000276520, ENSG00000276528, ENSG00000276530, ENSG00000276538,
ENSG00000276609, ENSG00000276664, ENSG00000276680, ENSG00000276685, ENSG00000276718, ENSG00000276738, ENSG00000276771, ENSG00000276784, ENSG00000276805, ENSG00000276859, ENSG00000276873, ENSG00000276958, ENSG00000276991, ENSG00000277013, ENSG00000277035, ENSG00000277041, ENSG00000277072, ENSG00000277108, ENSG00000277129, ENSG00000277142, ENSG00000277188, ENSG00000277192, ENSG00000277324, ENSG00000277358, ENSG00000277408,
ENSG00000277427, ENSG00000277444, ENSG00000277460, ENSG00000277468, ENSG00000277496, ENSG00000277502, ENSG00000277511, ENSG00000277524, ENSG00000277541, ENSG00000277553, ENSG00000277572, ENSG00000277583, ENSG00000277599, ENSG00000277602, ENSG00000277752, ENSG00000277757, ENSG00000277766, ENSG00000277782, ENSG00000277830, ENSG00000277859, ENSG00000277916, ENSG00000277922, ENSG00000277941, ENSG00000277967, ENSG00000277986,
ENSG00000278013, ENSG00000278020, ENSG00000278026, ENSG00000278050, ENSG00000278072, ENSG00000278077, ENSG00000278144, ENSG00000278200, ENSG00000278217, ENSG00000278236, ENSG00000278275, ENSG00000278283, ENSG00000278305, ENSG00000278324, ENSG00000278333, ENSG00000278334, ENSG00000278404, ENSG00000278410, ENSG00000278513, ENSG00000278526, ENSG00000278531, ENSG00000278589, ENSG00000278592, ENSG00000278678, ENSG00000278773,
ENSG00000278791, ENSG00000278863, ENSG00000278876, ENSG00000278896, ENSG00000278902, ENSG00000278908, ENSG00000278922, ENSG00000278942, ENSG00000278945, ENSG00000278952, ENSG00000278954, ENSG00000278962, ENSG00000278963, ENSG00000278966, ENSG00000278982, ENSG00000278983, ENSG00000278986, ENSG00000278993, ENSG00000279022, ENSG00000279023, ENSG00000279032, ENSG00000279035, ENSG00000279040, ENSG00000279048, ENSG00000279065,
ENSG00000279069, ENSG00000279071, ENSG00000279086, ENSG00000279087, ENSG00000279100, ENSG00000279114, ENSG00000279119, ENSG00000279122, ENSG00000279130, ENSG00000279137, ENSG00000279139, ENSG00000279140, ENSG00000279152, ENSG00000279155, ENSG00000279160, ENSG00000279161, ENSG00000279162, ENSG00000279163, ENSG00000279164, ENSG00000279166, ENSG00000279172, ENSG00000279174, ENSG00000279187, ENSG00000279189, ENSG00000279190,
ENSG00000279199, ENSG00000279212, ENSG00000279227, ENSG00000279229, ENSG00000279230, ENSG00000279257, ENSG00000279259, ENSG00000279276, ENSG00000279283, ENSG00000279294, ENSG00000279296, ENSG00000279306, ENSG00000279324, ENSG00000279329, ENSG00000279332, ENSG00000279336, ENSG00000279340, ENSG00000279341, ENSG00000279363, ENSG00000279368, ENSG00000279374, ENSG00000279382, ENSG00000279393, ENSG00000279397, ENSG00000279398,
ENSG00000279401, ENSG00000279407, ENSG00000279410, ENSG00000279411, ENSG00000279422, ENSG00000279427, ENSG00000279430, ENSG00000279433, ENSG00000279446, ENSG00000279454, ENSG00000279462, ENSG00000279472, ENSG00000279476, ENSG00000279491, ENSG00000279497, ENSG00000279509, ENSG00000279520, ENSG00000279523, ENSG00000279527, ENSG00000279534, ENSG00000279539, ENSG00000279544, ENSG00000279567, ENSG00000279570, ENSG00000279576,
ENSG00000279584, ENSG00000279585, ENSG00000279601, ENSG00000279602, ENSG00000279605, ENSG00000279613, ENSG00000279617, ENSG00000279619, ENSG00000279628, ENSG00000279641, ENSG00000279649, ENSG00000279650, ENSG00000279673, ENSG00000279681, ENSG00000279689, ENSG00000279691, ENSG00000279692, ENSG00000279693, ENSG00000279708, ENSG00000279711, ENSG00000279715, ENSG00000279716, ENSG00000279722, ENSG00000279742, ENSG00000279753,
ENSG00000279766, ENSG00000279775, ENSG00000279781, ENSG00000279789, ENSG00000279799, ENSG00000279803, ENSG00000279805, ENSG00000279807, ENSG00000279809, ENSG00000279812, ENSG00000279819, ENSG00000279827, ENSG00000279836, ENSG00000279838, ENSG00000279840, ENSG00000279856, ENSG00000279858, ENSG00000279865, ENSG00000279877, ENSG00000279879, ENSG00000279886, ENSG00000279901, ENSG00000279908, ENSG00000279930, ENSG00000279937,
ENSG00000279942, ENSG00000279956, ENSG00000279957, ENSG00000279964, ENSG00000279982, ENSG00000279986, ENSG00000279988, ENSG00000280003, ENSG00000280014, ENSG00000280027, ENSG00000280032, ENSG00000280035, ENSG00000280037, ENSG00000280046, ENSG00000280060, ENSG00000280061, ENSG00000280077, ENSG00000280096, ENSG00000280097, ENSG00000280098, ENSG00000280105, ENSG00000280121, ENSG00000280122, ENSG00000280129, ENSG00000280140,
ENSG00000280147, ENSG00000280160, ENSG00000280161, ENSG00000280168, ENSG00000280171, ENSG00000280173, ENSG00000280177, ENSG00000280184, ENSG00000280186, ENSG00000280187, ENSG00000280194, ENSG00000280211, ENSG00000280215, ENSG00000280222, ENSG00000280233, ENSG00000280241, ENSG00000280245, ENSG00000280260, ENSG00000280262, ENSG00000280277, ENSG00000280303, ENSG00000280326, ENSG00000280331, ENSG00000280333, ENSG00000280335,
ENSG00000280351, ENSG00000280363, ENSG00000280367, ENSG00000280404, ENSG00000280414, ENSG00000280416, ENSG00000280417, ENSG00000280426, ENSG00000280440, ENSG00000280449, ENSG00000280494, ENSG00000280530, ENSG00000280571, ENSG00000280607, ENSG00000280665, ENSG00000280671, ENSG00000280675, ENSG00000280717, ENSG00000280734, ENSG00000280755, ENSG00000280778, ENSG00000280890, ENSG00000280893, ENSG00000280916, ENSG00000280987,
ENSG00000280991, ENSG00000281010, ENSG00000281126, ENSG00000281159, ENSG00000281248, ENSG00000281267, ENSG00000281273, ENSG00000281311, ENSG00000281348, ENSG00000281369, ENSG00000281501, ENSG00000281527, ENSG00000281613, ENSG00000281641, ENSG00000281656, ENSG00000281676, ENSG00000281741, ENSG00000281760, ENSG00000281769, ENSG00000281808, ENSG00000281880, ENSG00000281937, ENSG00000282034, ENSG00000282199, ENSG00000282278,
ENSG00000282381, ENSG00000282413, ENSG00000282501, ENSG00000282527, ENSG00000282682, ENSG00000282827, ENSG00000282836, ENSG00000282840, ENSG00000282922, ENSG00000282933, ENSG00000282978, ENSG00000282988, ENSG00000282995, ENSG00000282996, ENSG00000283023, ENSG00000283064, ENSG00000283130, ENSG00000283133, ENSG00000283138, ENSG00000283143, ENSG00000283151, ENSG00000283176, ENSG00000283179, ENSG00000283189, ENSG00000283201,
ENSG00000283202, ENSG00000283208, ENSG00000283220, ENSG00000283224, ENSG00000283233, ENSG00000283234, ENSG00000283251, ENSG00000283263, ENSG00000283316, ENSG00000283321, ENSG00000283332, ENSG00000283352, ENSG00000283390, ENSG00000283411, ENSG00000283430, ENSG00000283440, ENSG00000283467, ENSG00000283515, ENSG00000283529, ENSG00000283549, ENSG00000283563, ENSG00000283580, ENSG00000283590, ENSG00000283602, ENSG00000283619,
ENSG00000283627, ENSG00000283635, ENSG00000283686, ENTHD1, ENTPD1, ENTPD1-AS1, ENTPD2, ENTPD3, ENTPD3-AS1, ENTPD4, ENTPD5, ENTPD6, ENTPD7, ENTR1, ENTREP2, ENTREP3, ENY2, EOGT, EOLA1, EOLA1-DT, EOLA2-DT, EOMES, EP300, EP300-AS1, EP400,
EP400P1, EPAS1, EPB41, EPB41L1, EPB41L2, EPB41L3, EPB41L4A, EPB41L4B, EPB41L5, EPB42, EPC1, EPC1-AS1, EPC2, EPCAM, EPCIP-AS1, EPDR1, EPG5, EPHA1, EPHA1-AS1, EPHA10, EPHA3, EPHA4, EPHA8, EPHB1, EPHB2,
EPHB3, EPHB6, EPHX1, EPHX2, EPHX4, EPM2A, EPM2A-DT, EPM2AIP1, EPN1, EPN2, EPN2-AS1, EPOP, EPOR, EPRS1, EPS15, EPS15-AS1, EPS15L1, EPS8, EPS8L1, EPS8L2, EPS8L3, EPSTI1, EPYC, ERAL1, ERAP1,
ERAP2, ERBB2, ERBB3, ERBIN, ERC1, ERC2, ERCC1, ERCC2, ERCC3, ERCC4, ERCC5, ERCC6, ERCC6L, ERCC6L2, ERCC6L2-AS1, ERCC8, EREG, ERF, ERFL, ERG28, ERGIC1, ERGIC2, ERGIC3, ERH, ERI1,
ERI2, ERI3, ERICH1, ERICH3, ERICH4, ERICH5, ERICH6, ERICH6-AS1, ERICH6B, ERLEC1, ERLIN1, ERLIN2, ERMAP, ERMARD, ERMN, ERMP1, ERN1, ERO1A, ERO1B, ERP29, ERP44, ERRFI1, ERV3-1, ERVFRD-1, ERVK3-1,
ESAM, ESAM-AS1, ESCO1, ESCO2, ESD, ESF1, ESM1, ESPL1, ESPN, ESPNL, ESR1, ESR2, ESRP1, ESRP2, ESRRA, ESRRG, ESS2, ESX1, ESYT1, ESYT2, ETAA1, ETF1, ETFA, ETFB, ETFBKMT,
ETFDH, ETFRF1, ETNK1, ETNK1-DT, ETNK2, ETNPPL, ETS1, ETS1-AS1, ETS2, ETV1, ETV2, ETV3, ETV4, ETV5, ETV6, ETV7, EVA1A, EVA1C, EVI2A, EVI2B, EVI5, EVI5L, EVL, EVPL, EVX1,
EVX2, EWSAT1, EWSR1, EWSR1P2, EXD1, EXD2, EXD3, EXO1, EXO5, EXOC1, EXOC2, EXOC3, EXOC3L1, EXOC3L4, EXOC4, EXOC5, EXOC6, EXOC6B, EXOC7, EXOC8, EXOG, EXOSC1, EXOSC10, EXOSC2, EXOSC3,
EXOSC4, EXOSC5, EXOSC6, EXOSC7, EXOSC8, EXOSC9, EXT1, EXT2, EXTL2, EXTL3, EXTL3-AS1, EYA1, EYA2, EYA2-AS1, EYA3, EYA4, EYS, EZH1, EZH2, EZHIP, EZR, EZR-AS1, F11-AS1, F11R, F12,
F2R, F2RL1, F2RL3, F3, F5, F7, F8, FA2H, FAABTP, FAAH, FAAH2, FAAP100, FAAP20, FAAP24, FABP3, FABP5, FABP5P3, FABP5P5, FADD, FADS1, FADS2, FADS3, FADS6, FAF1, FAF2,
FAH, FAHD1, FAHD2A, FAIM, FAIM2, FALEC, FAM107B, FAM110A, FAM110B, FAM110D, FAM111A, FAM111A-DT, FAM111B, FAM114A1, FAM114A2, FAM117A, FAM117B, FAM120A, FAM120AOS, FAM120B, FAM120C, FAM124B, FAM131A, FAM131B, FAM131B-AS2,
FAM131C, FAM133A, FAM133B, FAM133EP, FAM133GP, FAM135A, FAM135A-AS1, FAM13A, FAM13B, FAM149B1, FAM151B, FAM151B-DT, FAM156A, FAM161A, FAM161B, FAM162A, FAM162B, FAM163A, FAM167A, FAM167B, FAM168A, FAM168B, FAM169A, FAM171A1, FAM171A2,
FAM174A, FAM174A-DT, FAM174B, FAM174C, FAM177B, FAM178B, FAM180B, FAM184A, FAM185A, FAM186B, FAM187A, FAM193A, FAM193B, FAM194C, FAM199X, FAM204A, FAM20A, FAM20B, FAM20C, FAM216A, FAM217A, FAM217B, FAM218A, FAM219A, FAM219B,
FAM220A, FAM221A, FAM221B, FAM222A, FAM222B, FAM227A, FAM227B, FAM228B, FAM229A, FAM229B, FAM234A, FAM234B, FAM237A, FAM237B, FAM238A, FAM241A, FAM241B, FAM24B, FAM32A, FAM3A, FAM3C, FAM43A, FAM47E, FAM47E-STBD1, FAM50A,
FAM50B, FAM53A, FAM53B, FAM66C, FAM76A, FAM76B, FAM78A, FAM78B, FAM81A, FAM86B3P, FAM86C1P, FAM86EP, FAM86FP, FAM86GP, FAM86HP, FAM86JP, FAM86KP, FAM86MP, FAM89A, FAM89B, FAM8A1, FAM91A1, FAM9B, FAM9C, FAN1,
FANCA, FANCB, FANCD2, FANCD2OS, FANCE, FANCG, FANCI, FANCL, FANCM, FANK1, FAP, FAR1, FAR2, FAR2-AS1, FARP1, FARP2, FARS2, FARSA, FAS, FASLG, FASN, FASTK, FASTKD1, FASTKD2, FASTKD3,
FASTKD4, FASTKD5, FAT1, FAT2, FAT3, FAT4, FAU, FAUP4, FAXC, FAXDC2, FBF1, FBH1, FBL, FBLN1, FBLN7, FBN1, FBN1-DT, FBN2, FBP1, FBRS, FBRSL1, FBXL12, FBXL13, FBXL14, FBXL15,
FBXL16, FBXL17, FBXL18, FBXL19, FBXL19-AS1, FBXL2, FBXL20, FBXL22, FBXL3, FBXL4, FBXL5, FBXL6, FBXL8, FBXL9P, FBXO10, FBXO11, FBXO15, FBXO16, FBXO17, FBXO2, FBXO21, FBXO22, FBXO24, FBXO25, FBXO27,
FBXO28, FBXO3, FBXO30, FBXO31, FBXO32, FBXO33, FBXO34, FBXO34-AS1, FBXO36, FBXO38, FBXO39, FBXO4, FBXO41, FBXO42, FBXO43, FBXO44, FBXO45, FBXO46, FBXO47, FBXO48, FBXO5, FBXO6, FBXO7, FBXO8, FBXO9,
FBXW11, FBXW2, FBXW4, FBXW5, FBXW7, FBXW8, FBXW9, FCER2, FCF1, FCF1P9, FCGR3A, FCGRT, FCHO1, FCHO2, FCHSD1, FCHSD2, FCMR, FCRL1, FCRL3, FCRL4, FCRL6, FCRLB, FCSK, FDFT1, FDPS,
FDX1, FDX2, FDXACB1, FDXR, FECH, FEM1A, FEM1B, FEN1, FENDRR, FER, FER1L4, FER1L6-AS2, FERMT2, FERMT3, FERRY3, FES, FEZ2, FEZF1, FEZF1-AS1, FFAR3, FGA, FGD3, FGD4, FGD5-AS1, FGD5P1,
FGD6, FGF11, FGF12, FGF12-AS2, FGF13, FGF14, FGF14-AS2, FGF14-IT1, FGF16, FGF17, FGF18, FGF20, FGF22, FGF4, FGF5, FGF7, FGF8, FGF9, FGFBP2, FGFBP3, FGFR1, FGFR1OP2, FGFR2, FGFR3, FGFR4,
FGFRL1, FGGY, FGL1, FGL2, FGR, FH, FHAD1, FHIP1A, FHIP1A-DT, FHIP1B, FHIP2A, FHIP2B, FHIT, FHL1, FHL1P1, FHL2, FHOD1, FHOD3, FIBCD1, FIBP, FICD, FIG4, FIGLA, FIGN, FIGNL1,
FIGNL2-DT, FILIP1, FILIP1L, FIMP1, FIP1L1, FIRRM, FIS1, FITM2, FIZ1, FJX1, FKBP10, FKBP11, FKBP14, FKBP15, FKBP1A, FKBP1B, FKBP2, FKBP3, FKBP4, FKBP5, FKBP7, FKBP8, FKBPL, FKRP, FKTN,
FKTN-AS1, FLACC1, FLAD1, FLCN, FLG-AS1, FLI1, FLII, FLJ13224, FLJ16779, FLJ30679, FLJ33534, FLJ38576, FLJ42393, FLNA, FLNB, FLNC, FLNC-AS1, FLOT1, FLOT2, FLRT2, FLRT2-AS1, FLT1, FLT3, FLT3LG, FLT4,
FLVCR1, FLVCR1-DT, FLVCR2, FLYWCH1, FLYWCH1-AS1, FLYWCH2, FMC1, FMC1-LUC7L2, FMN1, FMN2, FMNL1, FMNL2, FMNL3, FMO1, FMO2, FMO4, FMO5, FMO9P, FMR1, FMR1-AS1, FN1, FN3KRP, FNBP1, FNBP1L, FNBP4,
FNDC1-AS1, FNDC10, FNDC11, FNDC3A, FNDC3B, FNDC4, FNDC5, FNDC9, FNIP1, FNIP2, FNTA, FNTB, FO704657.1, FOCAD, FOCAD-AS1, FOLH1, FOS, FOSB, FOSL1, FOSL2, FOSL2-AS1, FOXA1, FOXA2, FOXA3, FOXD3,
FOXD3-AS1, FOXE1, FOXF1, FOXG1, FOXJ1, FOXJ2, FOXJ3, FOXK1, FOXK2, FOXL1, FOXL2, FOXL2NB, FOXM1, FOXN2, FOXN3, FOXN3-AS1, FOXN4, FOXO1, FOXO1B, FOXO3, FOXO4, FOXP1, FOXP1-AS1, FOXP2, FOXP3,
FOXP4, FOXP4-AS1, FOXRED1, FOXRED2, FP325332.1, FPGS, FPGT, FPGT-TNNI3K, FRA10AC1, FRAS1, FRAT1, FRAT2, FREM2, FREM3, FREY1, FRG1, FRG1-DT, FRG1BP, FRG1CP, FRG1FP, FRG1HP, FRMD4A, FRMD4B, FRMD5, FRMD6,
FRMD6-AS1, FRMD8, FRMPD1, FRMPD2, FRMPD4, FRS2, FRS3, FRY, FRYL, FSAF1, FSBP, FSCN1, FSCN3, FSD1, FSD1L, FSHR, FSIP1, FSIP2, FST, FSTL3, FTCD, FTCD-AS1, FTCDNL1, FTH1, FTL,
FTO, FTSJ1, FTSJ3, FTX, FUBP1, FUBP3, FUCA1, FUNDC1, FUNDC2, FUOM, FURIN, FUS, FUT4, FUT8, FUZ, FXN, FXR1, FXR2, FXYD1, FXYD2, FXYD3, FXYD5, FXYD6, FXYD6-FXYD2, FXYD7,
FYB1, FYB2, FYCO1, FYN, FYRD1, FYTTD1, FZD1, FZD3, FZD4, FZD4-DT, FZD5, FZD6, FZD7, FZD8, FZD9, FZR1, G0S2, G2E3, G3BP1, G3BP2, G6PC3, G6PD, GAA, GAB1, GAB2,
GAB3, GAB4, GABARAP, GABARAPL1, GABARAPL2, GABBR1, GABBR2, GABPA, GABPB1, GABPB2, GABRA4, GABRB1, GABRB2, GABRD, GABRG3, GABRP, GAD1, GADD45A, GADD45B, GADD45G, GADD45GIP1, GAK, GAL, GAL3ST2, GAL3ST3,
GAL3ST4, GALC, GALE, GALK1, GALK2, GALM, GALNS, GALNT1, GALNT10, GALNT11, GALNT12, GALNT14, GALNT15, GALNT16, GALNT18, GALNT2, GALNT3, GALNT4, GALNT6, GALNT7, GALNT7-DT, GALNT8, GALR1, GALT, GAMT,
GAN, GANAB, GANC, GAPDH, GAPDHP51, GAPLINC, GAPVD1, GAR1, GAR1-DT, GAREM1, GAREM2, GARIN5A, GARNL3, GARRE1, GARS1, GART, GAS1, GAS1RR, GAS2, GAS2L1, GAS2L3, GAS5, GAS6, GAS6-DT, GAS7,
GASK1A, GASK1B, GASK1B-AS1, GATA2, GATA3, GATA3-AS1, GATA5, GATA6-AS1, GATAD1, GATAD2A, GATAD2B, GATB, GATC, GATD1, GATD1-DT, GATM, GAU1, GBA1, GBA1LP, GBA2, GBF1, GBGT1, GBP1, GBP2, GBP3,
GBP4, GBP5, GBX1, GBX2, GBX2-AS1, GCA, GCAT, GCAWKR, GCC1, GCC2, GCC2-AS1, GCDH, GCFC2, GCGR, GCH1, GCHFR, GCK, GCLC, GCLM, GCM2, GCN1, GCNT1, GCNT1P3, GCNT2, GCOM1,
GCSAM, GCSH, GCSHP5, GCSIR, GDA, GDAP1, GDAP1L1, GDAP2, GDE1, GDF15, GDF5, GDF7, GDF9, GDI1, GDI2, GDNF, GDPD1, GDPD4, GDPD5, GDPGP1, GEM, GEMIN2, GEMIN4, GEMIN5, GEMIN6,
GEMIN7, GEMIN8, GEN1, GET1, GET4, GFAP, GFER, GFI1, GFI1B, GFM1, GFM2, GFOD1, GFOD2, GFOD3P, GFPT1, GFPT2, GFRA1, GFRA2, GFRA3, GFRA4, GFUS, GGA1, GGA2, GGA3, GGACT,
GGCT, GGCTP1, GGCX, GGH, GGN, GGNBP2, GGPS1, GGT1, GGT6, GGT7, GGTA1, GGTLC1, GH1, GHDC, GHET1, GHITM, GHRHR, GHRL, GHRLOS, GID4, GID8, GIGYF2, GIHCG, GIMAP1, GIMAP1-GIMAP5,
GIMAP2, GIMAP4, GIMAP5, GIMAP6, GIMAP7, GIMAP8, GIN1, GINM1, GINS1, GINS2, GINS3, GINS4, GIPC1, GIPC2, GIPR, GIT1, GIT2, GJA10, GJA3, GJB2, GJB3, GJB6, GJC2, GJC3, GJD3,
GK, GK5, GKAP1, GKN2, GLA, GLB1, GLB1L, GLB1L2, GLB1L3, GLCCI1, GLCE, GLDC, GLDN, GLE1, GLG1, GLI1, GLI2, GLI4, GLIPR1, GLIPR1L1, GLIPR1L2, GLIPR2, GLIS1, GLIS2, GLIS2-AS1,
GLIS3, GLMN, GLMP, GLO1, GLOD4, GLP1R, GLRA1, GLRA3, GLRX, GLRX2, GLRX3, GLRX5, GLS, GLS2, GLT8D1, GLT8D2, GLTC1, GLTP, GLUD1, GLUD1P2, GLUD1P3, GLUD2, GLUL, GLYATL1, GLYATL1-AS1
